Organism: Danio rerio
Source: Alliance of Genome Resources disease annotations
Evidence codes: IEA electronic annotation

Associated genes (10):
- mhc2d8.45b1 (major histocompatibility complex class II d8.45b1): implicated via orthology, IEA based on HLA-DQB1 (Hsa), HLA-DRB1 (Hsa); IEA based on HLA-DQB1 (Hsa)
- mhc2dab (major histocompatibility complex class II DAB gene): implicated via orthology, IEA based on HLA-DQB1 (Hsa); IEA based on HLA-DQB1 (Hsa), HLA-DRB1 (Hsa)
- mhc2dbb (major histocompatibility complex class II DBB gene): implicated via orthology, IEA based on HLA-DQB1 (Hsa); IEA based on HLA-DQB1 (Hsa), HLA-DRB1 (Hsa)
- mhc2dcb (major histocompatibility complex class II DCB gene): implicated via orthology, IEA based on HLA-DQB1 (Hsa); IEA based on HLA-DQB1 (Hsa), HLA-DRB1 (Hsa)
- mhc2dgb (major histocompatibility complex class II DGB gene): implicated via orthology, IEA based on HLA-DQB1 (Hsa); IEA based on HLA-DQB1 (Hsa), HLA-DRB1 (Hsa)
- mir146a (microRNA 146a): implicated via orthology, IEA based on MIR146A (Hsa)
- pth1a (parathyroid hormone 1a): marker via orthology, IEA based on PTH (Hsa)
- pth1b (parathyroid hormone 1b): marker via orthology, IEA based on PTH (Hsa)
- ptpn11a (protein tyrosine phosphatase non-receptor type 11a): implicated via orthology, IEA based on PTPN11 (Hsa)
- ptpn11b (protein tyrosine phosphatase non-receptor type 11b): implicated via orthology, IEA based on PTPN11 (Hsa)

Disease: atrophic gastritis
GASTRITIS with atrophy of the GASTRIC MUCOSA, the GASTRIC PARIETAL CELLS, and the mucosal glands leading to ACHLORHYDRIA. Atrophic gastritis usually progresses from chronic gastritis.
Identifier: DOID:8929
Synonyms: gastric atrophy
Parent terms: is a gastritis
